Organism: Homo sapiens
Source: Harmonizome dataset HMDB Metabolites of Enzymes
Set type: metabolite
Association: protein-metabolite associations by manual literature curation
Measurement: association by literature curation

Genes (120):
- AGK (acylglycerol kinase)
- AKAP13 (A-kinase anchoring protein 13)
- ARAF (A-Raf proto-oncogene, serine/threonine kinase)
- ARHGAP29 (Rho GTPase activating protein 29)
- ARHGAP45 (Rho GTPase activating protein 45)
- ARHGEF2 (Rho/Rac guanine nucleotide exchange factor 2)
- ARHGEF28 (Rho guanine nucleotide exchange factor 28)
- AWAT1 (acyl-CoA wax alcohol acyltransferase 1)
- AWAT2 (acyl-CoA wax alcohol acyltransferase 2)
- BRAF (B-Raf proto-oncogene, serine/threonine kinase)
- CDC42BPA (CDC42 binding protein kinase alpha)
- CDC42BPB (CDC42 binding protein kinase beta)
- CDC42BPG (CDC42 binding protein kinase gamma)
- CDIPT (CDP-diacylglycerol--inositol 3-phosphatidyltransferase)
- CDS1 (CDP-diacylglycerol synthase 1)
- CDS2 (CDP-diacylglycerol synthase 2)
- CEL (carboxyl ester lipase)
- CHN1 (chimerin 1)
- CHN2 (chimerin 2)
- CHPT1 (choline phosphotransferase 1)
- CIT (citron rho-interacting serine/threonine kinase)
- DAGLA (diacylglycerol lipase alpha)
- DAGLB (diacylglycerol lipase beta)
- DEF8 (differentially expressed in FDCP 8 homolog)
- DGAT1 (diacylglycerol O-acyltransferase 1)
- DGAT2 (diacylglycerol O-acyltransferase 2)
- DGAT2L6 (diacylglycerol O-acyltransferase 2 like 6)
- DGKA (diacylglycerol kinase alpha)
- DGKB (diacylglycerol kinase beta)
- DGKD (diacylglycerol kinase delta)
- DGKE (diacylglycerol kinase epsilon)
- DGKG (diacylglycerol kinase gamma)
- DGKH (diacylglycerol kinase eta)
- DGKI (diacylglycerol kinase iota)
- DGKK (diacylglycerol kinase kappa)
- DGKQ (diacylglycerol kinase theta)
- DGKZ (diacylglycerol kinase zeta)
- GAL3ST1 (galactose-3-O-sulfotransferase 1)
- GMIP (GEM interacting protein)
- KSR1 (kinase suppressor of ras 1)
- KSR2 (kinase suppressor of ras 2)
- LIPC (lipase C, hepatic type)
- LIPE (lipase E, hormone sensitive type)
- LIPF (lipase F, gastric type)
- LIPG (lipase G, endothelial type)
- LPL (lipoprotein lipase)
- MOGAT1 (monoacylglycerol O-acyltransferase 1)
- MOGAT2 (monoacylglycerol O-acyltransferase 2)
- MOGAT3 (monoacylglycerol O-acyltransferase 3)
- MYO9A (myosin IXA)
- MYO9B (myosin IXB)
- PCYT1A (phosphate cytidylyltransferase 1A, choline)
- PDZD8 (PDZ domain containing 8)
- PGS1 (phosphatidylglycerophosphate synthase 1)
- PITPNM1 (phosphatidylinositol transfer protein membrane associated 1)
- PLCB1 (phospholipase C beta 1)
- PLCB2 (phospholipase C beta 2)
- PLCB3 (phospholipase C beta 3)
- PLCB4 (phospholipase C beta 4)
- PLCD1 (phospholipase C delta 1)
- PLCD3 (phospholipase C delta 3)
- PLCD4 (phospholipase C delta 4)
- PLCE1 (phospholipase C epsilon 1)
- PLCG1 (phospholipase C gamma 1)
- PLCG2 (phospholipase C gamma 2)
- PLCH1 (phospholipase C eta 1)
- PLCH2 (phospholipase C eta 2)
- PLCZ1 (phospholipase C zeta 1)
- PLEKHM1 (pleckstrin homology and RUN domain containing M1)
- PLEKHM1P1 (pleckstrin homology and RUN domain containing M1 pseudogene 1)
- PLEKHM3 (pleckstrin homology domain containing M3)
- PLPP1 (phospholipid phosphatase 1)
- PLPP2 (phospholipid phosphatase 2)
- PLPP3 (phospholipid phosphatase 3)
- PNLIP (pancreatic lipase)
- PNLIPRP1 (pancreatic lipase related protein 1)
- PNLIPRP2 (pancreatic lipase related protein 2 (gene/pseudogene))
- PNLIPRP3 (pancreatic lipase related protein 3)
- PNPLA2 (patatin like domain 2, triacylglycerol lipase)
- PNPLA3 (patatin like domain 3, 1-acylglycerol-3-phosphate O-acyltransferase)
- PNPLA4 (patatin like domain 4, phospholipase and triacylglycerol lipase)
- PRKCA (protein kinase C alpha)
- PRKCB (protein kinase C beta)
- PRKCD (protein kinase C delta)
- PRKCE (protein kinase C epsilon)
- PRKCG (protein kinase C gamma)
- PRKCH (protein kinase C eta)
- PRKCI (protein kinase C iota)
- PRKCQ (protein kinase C theta)
- PRKCZ (protein kinase C zeta)
- PRKD1 (protein kinase D1)
- PRKD2 (protein kinase D2)
- PRKD3 (protein kinase D3)
- RACGAP1 (Rac GTPase activating protein 1)
- RAF1 (Raf-1 proto-oncogene, serine/threonine kinase)
- RAPGEF2 (Rap guanine nucleotide exchange factor 2)
- RASGRP1 (RAS guanyl releasing protein 1)
- RASGRP2 (RAS guanyl releasing protein 2)
- RASGRP3 (RAS guanyl releasing protein 3)
- RASGRP4 (RAS guanyl releasing protein 4)
- RASSF1 (Ras association domain family member 1)
- RASSF5 (Ras association domain family member 5)
- ROCK1 (Rho associated coiled-coil containing protein kinase 1)
- ROCK2 (Rho associated coiled-coil containing protein kinase 2)
- SGMS1 (sphingomyelin synthase 1)
- SGMS2 (sphingomyelin synthase 2)
- SNTG1 (syntrophin gamma 1)
- STAC (SH3 and cysteine rich domain)
- STAC2 (SH3 and cysteine rich domain 2)
- STAC3 (SH3 and cysteine rich domain 3)
- TNS2 (tensin 2)
- TRPC3 (transient receptor potential cation channel subfamily C member 3)
- TRPC6 (transient receptor potential cation channel subfamily C member 6)
- TRPC7 (transient receptor potential cation channel subfamily C member 7)
- UNC13A (unc-13 homolog A)
- UNC13B (unc-13 homolog B)
- UNC13C (unc-13 homolog C)
- VAV1 (vav guanine nucleotide exchange factor 1)
- VAV2 (vav guanine nucleotide exchange factor 2)
- VAV3 (vav guanine nucleotide exchange factor 3)

Gene list: DG(20:3(8Z,11Z,14Z)/20:4(5Z,8Z,11Z,14Z)/0:0)
Link: http://www.hmdb.ca/metabolites/HMDB07489
